Organism: Homo sapiens
Source: ChEA3 tissue library, retina
Content: genes co-expressed with the factor in samples of this tissue

Co-expressed genes (300):
GOLGA8VP, OTOS, CPA2, TRIM51JP, SLC25A41, FDPSP4, AC009950.1, RP11-322E11.6, SNRPCP3, RPL21P126, AQP2, MRPS36P5, PUDPP1, RNF19BPX, RP11-585K6.2, AE000659.41, RP11-101B14.4, RP11-651H2.1, RP11-432M8.20, AL591704.9, RNASE12, SLC67A1-AS, CD177, RP13-77O11.12, OR5K4,
IGLVVI-25-1, RP11-1166P10.1, AC009500.2, FAM197Y1P, CTD-3093B17.2, RP11-370P15.1, RP11-313I2.6, RP11-762J3.1, OR5H7P, AP000351.4, KRTAP19-9P, SSX14P, KB-1572G7.4, RP11-241N4.2, AC005014.5, RFPL4AP7, CD72, RP4-630C24.1, CDY20P, OR5H2, OR51E1, RP11-502F1.2, OR5M12P, RP11-552J9.11, RP11-515C16.7,
BX682235.1, AC007967.4, HLA-DQB3, IGHVII-49-1, RP11-272G22.1, USP9YP6, HMGN2P31, HNRNPA1P51, OR4A21P, TRGJP1, RPS29P28, ATP5MGP5, OR7E37P, TACC1P1, RPS26P43, CTA-125H2.3, MTND3P24, VN1R79P, RP3-377O6.2, CALR4P, CTB-83J4.3, RP3-378P9.1, RP11-109F19.1, RP11-453O22.1, RPL21P66,
RP11-622A1.1, CTD-3073N11.5, RP11-359H3.4, LILRP2, RP11-245G13.1, AC011233.2, SLC35G4, OSBPL9P1, AC005626.3, IGHVIII-26-1, RP11-397K18.1, RP1-107N3.1, RP11-115A15.4, OR14K1, CTC-471J1.10, AC018880.1, RP1-128M12.3, RPL12P23, GU182343.1, RP5-1024G6.9, SIGLEC21P, MTCO2P32, RP11-19P22.6, RPL7L1P3, TRAV4,
IGKV3-25, RP11-366M4.18, RP11-529G21.3, RP11-436P7.1, RP11-275N1.3, KRT18P35, EEF1DP5, RP11-793H4.1, SPANXN5, XAGE1A, FAM166AP9, CTSLP8, OR1A1, U82671.8, OR7E163P, PRELID3BP2, CDY14P, CDY23P, OR2V2, OR1X1P, RP11-193H5.9, RP5-859I17.3, MAS1LP2, OR1X5P, S100A12,
NOTCH2P1, FANCD2P2, OR52A5, ZACNP1, TRAV35, OR2AS2P, OR13D2P, RP11-536C10.19, MTCO2P23, RP11-294C11.7, OR1I1, CTB-23I7.3, AC008984.7, MTND1P30, RP3-491M17.1, RP11-137D19.1, OR8B3, NPM1P51, HMGB1P18, RP13-644M16.4, FGF6, RP11-1267H10.4, AC092570.4, OR4R3P, NUTF2P8,
GP9, RFPL4AP6, LARP7P1, RPL12P36, GOLGA6L11P, CPN1, RP11-25C15.1, CES1P2, HSD17B3, RAB11AP2, NDUFB4P7, GRPEL2P3, OR2J3, MTCO2P33, AC093084.1, DEFB136, RP11-513D4.1, CLUHP11, DDX43P2, VN1R40P, AC018892.8, RP11-419L20.2, RP11-670N15.2, APOOP2, GEMIN2P1,
FXNP1, RP11-375N9.2, AC098817.5, AC012075.1, HMGB1P38, CTA-313A17.5, CIMAP3, DNAJA1P1, IGKV1OR2-3, RP11-497J7.4, RP11-512N21.1, RP11-80F22.16, OR4A6P, PRG3, AC092638.2, TRAV10, RPL12P46, TRBV5-2, CTD-2200P10.3, RP11-603B13.1, CTD-2593A12.3, MEP1AP4, RP11-432M8.1, IGKV2OR2-1, AF003529.2,
RP11-332E19.1, RP11-438O11.1, SAP18P1, TXNP5, RPIAP1, AC092106.2, AK6P1, TOMM22P1, AC009263.2, EIF4A2P5, TMCC1P1, RP11-360A9.3, OR2AH1P, TSPAN16, UBTFL8, TULP3P1, MTND6P33, OR13Z2P, OR10AB1P, TNP1, SNURFL, RP4-666O22.3, MTCO1P54, RP11-513D4.3, RP11-344G13.2,
OR2W5, MAGEB3, KRT84, RP5-884C9.3, OR6R1P, TREML4, CLECL1, IGKV3D-11, BPIFB2, SLC6A21P, RP11-325L12.3, KRTAP25-1, RAC1P6, OR8H3, RP11-692E14.1, BPIFA2, TAS2R41, OR7E87P, GAS2L2, OR5AN1, RP11-200A13.1, OR2AS1P, MS4A6E, UBTFL9, TRAJ58,
IFNL1, AP000648.3, CYP3A54P, RP11-529O20.2, RP11-74M13.6, RP11-638D14.1, IL9RP2, HNF4GP1, RP11-578F21.6, KRTAP20-2, RP1-272E8.2, UGT2B25P, RP3-340H11.2, SASH3, BMX, IGKV3OR22-2, USP17L18, OR9S24P, OR6C5P, OR8U3, DEFB121, QTRT1P1, RP11-812E19.5, SDR42E1P4, RP11-267C16.2,
AZGP1P1, NDUFB4P11, CH17-39B16.2, MED15P7, RP11-766F14.2, WBP1LP1, OR2T29, FCF1P3, RP11-187E13.3, ZNF683, PRAMEF5, H2BC1, RNF138P2, RP11-318I4.2, ABCB10P1, RP11-685B14.1, MTND3P12, OR10J6P, TPM3P2, CENPUP2, MTND4LP18, RP4-612B18.3, PRSS3P1, RP11-356M17.1, TRBV21OR9-2

Transcription factor: NFE2 (nuclear factor, erythroid 2)
